# regulation of growth hormone secretion

Organism: Danio rerio
Source: ZFIN single-gene phenotypes, by affected structure or process
Aspect: biological process

Any process that modulates the frequency, rate or extent of the regulated release of growth hormone from a cell.

Genes whose perturbation gives this phenotype (1):
- ghrl (ghrelin and obestatin prepropeptide): (disrupted) WT + MO1-ghrl ZDB-PUB-090310-14

Identifier: GO:0060123
Parent terms: is a regulation of peptide hormone secretion
Regulates: regulates growth hormone secretion
